Organism: Danio rerio
Source: ZFIN single-gene phenotypes, by affected structure or process
Aspect: biological process

Genes whose perturbation gives this phenotype (4):
- ext2 (exostosin glycosyltransferase 2): (delayed) ext2<to273b/to273b> ZDB-PUB-120125-20
- slc35b2 (solute carrier family 35 member B2): (delayed) slc35b2<to14mx/to14mx> ZDB-PUB-120125-20
- extl3 (exostosin like glycosyltransferase 3): (delayed) extl3<tw24/tw24> ZDB-PUB-120125-20
- atp2b1a (ATPase plasma membrane Ca2+ transporting 1a): (decreased process quality) sqet4Et + MO2-atp2b1a ZDB-PUB-130207-7

Phenotype: tooth mineralization
The process in which calcium salts are deposited into calcareous tooth structures such as dental enamel, dentin and cementum.
Identifier: GO:0034505
Synonyms: tooth calcification
Parent terms: is a biomineral tissue development; is a animal gross anatomical part developmental process; part of odontogenesis
